intracellular organelle lumen
Bos taurus, Gene Ontology annotations

An organelle lumen that is part of an intracellular organelle.

Identifier: GO:0070013
Parent terms: is a organelle lumen; part of intracellular organelle
Child terms with annotated genes: mitochondrial matrix (336); vacuolar lumen (24); endoplasmic reticulum lumen (79); Golgi lumen (12); endosome lumen (6); microbody lumen (20); organelle envelope lumen (72); nuclear lumen (2554); cytoplasmic vesicle lumen (10); endocytic vesicle lumen (1); endosomal intralumenal vesicle lumen (1)
Aspect: cellular component
Further genes annotated only to more specific terms: 3065
Evidence codes: IEA electronic annotation

Genes annotated directly: located in, IEA (7):
ARSD, BRCA1, CTSF, CTSW, METTL17, TRAP1, TXNDC5
